Organism: Homo sapiens
Source: ChEA3, ARCHS4 co-expression library
Content: the 300 genes whose expression follows the factor's most closely across public RNA-seq samples

Co-expressed genes (300):
MTCO3P1, ZNF559-ZNF177, ADAD1, DNTT, HMHB1, NPIPB6, MRPS28, MAP3K7, IGHV5-78, VWA2, RPL31P54, MTND2P24, KIF9, SF3A3P2, UBDP1, SLC25A2, GK2, MTND1P2, ZNF138, HDAC2, NPIPB15, AGAP4, SMARCAD1, LNPK, MTND2P16,
MSH6, HNRNPA1P68, VPREB1, DNAAF3, ERCC6L, MTND1P27, MTCO1P15, CCDC70, MEX3C, TRIM36, FNBP1L, MTND4P10, KRT8P2, TUBB2B, MSH2, PNLDC1, RCN2, ZFP90, PDHA2, PPP1R3E, KDM5B, UBTFL8, CALR3, TOGARAM1, ZNF322,
SFMBT1, HNRNPA1, CD24, TUBA1A, OR10H2, CBX5, SMARCC1, MTCYBP19, SALL2, FAHD2CP, PSIP1, MORC2, IFT81, TMEM247, RFPL3S, CRIP1P1, TBCK, KLHL23, FARP2, DNAH17, GPR12, CFAP46, DPYSL5, USP44, NIPSNAP1,
CHD7, TTC3, HACD3, OR7E35P, CECR2, FAM153A, PGAP1, TRIM71, DUSP15, MACROH2A2, USP11, TUBB, KRTCAP3, TMEM198, IGF2BP1, NIPAL4, RPAP1, CSE1L, DBIL5P, MYL12A, FAM169A, H2BC2P, MORN4, GTF2I, MTND2P31,
ZNF747, YWHAQ, ARPC1B, RBM18, MAGED4B, ANXA11, TUBGCP4, RHNO1, GABRB3, PMS1, SEMA6A, NINL, ZNF608, DHX57, RAD21L1, CCNJ, FZD3, CREB1, LIN28B, ZNRF4, GTF3C4, NREP, OR1G1, PHF6, NUP133,
TUBB3, CRAMP1, ZNF460, B2M, PTP4A1P5, KBTBD6, MAGED4, SRP9, CXADR, CAPRIN1, SCML2, TCEAL4, HNRNPC, ZNF627, MTCO3P13, CRMP1, CBX2, PHF21B, KLHL15, ZSCAN21, LIN28A, OSBPL10, MYH10, YWHAE, ARPC4,
TET1, SLC16A1, NUDT21, PFN2, MTND2P38, NASP, INA, GTF2IP20, LARS1, FOSL2, ZNF711, MRPS9, EPM2AIP1, FEZF1, HLA-E, MTCO1P6, MTND5P14, CD79B, SINHCAF, CDH2, JPT1, MLLT11, CPSF6, NUDT11, LRP10,
QSER1, SMC3, UCHL1, NUS1P1, LTN1, NDUFA12, EMP3, MTND1P22, FAM181A, EFHD2, TICRR, L1TD1, ACVR2B, ENAH, UBA2, GINS1, XPO1, SH3BGRL3, ATAT1, ZBTB39, SMO, PAICS, HMGB3, SEPHS1, TMSB15A,
CYBA, ZNF529, PCDHB2, ATXN7L3B, NONO, CAND1, TLN1, CENPH, HMGN1, NLE1, MSANTD3-TMEFF1, TBC1D25, PAWR, AASS, TP53BP1, SIRPA, TNFRSF1A, RCOR2, MTND4P13, TOP2B, CCNB3, TCIRG1, ZIC5, CDC25A, HMGCR,
DUXAP3, TRMT5, ALG10B, IST1, SALL4, SOCS5P5, SUV39H2, CBX1, ST13P14, PARP1, FBXO21, MVP, ZNF146, TERF1, ADAMTS13, BNIP3P35, MARCHF6, FCGRT, LCP2, MGLL, HNRNPU, TSPO, PNMA1, PRDM14, S100A11,
HELLS, VRTN, TBC1D3I, FCER1G, CEBPB, CCT2, MRPL9, KDM1A, RHOG, GLIPR1, ALMS1, DNMT3B, MAGED1, PCNX4, IPO5, ADD2, MGAT1, EHBP1L1, OBI1, MAP2K3, ABI2, CD53, PIK3R3, HLTF, HSDL1,
ZIC3, WDHD1, SERF2, ZNF260, MAP9, PHIP, GSDMD, USP10, EPN2, EIF3L, PLA2G3, TYROBP, ZFP42, SLC35A5, ZNF48, BCL3, CENPV, RIF1, ZNF770, NR6A1, SLC7A3, NAPA, NAP1L1, XRCC5, MCM3

Transcription factor: ZNF607 (zinc finger protein 607)
